Organism: Homo sapiens
Source: Probes & Drugs

Targets (4):
- CAMKK2 (calcium/calmodulin dependent protein kinase kinase 2): biochemical pActivity 6.3
- CLK1 (CDC like kinase 1): biochemical pActivity 7.0
- CLK2 (CDC like kinase 2): biochemical pActivity 8.47
- TTK (TTK protein kinase): biochemical pActivity 8.67

Compound: US9623028, Compound 101
